Cell type: T cells, Liver
Species: Mus musculus
Database: singleCellBase
Subtypes: Regulatory T cells (Treg)
Papers: Immunomodulatory activity of lenvatinib contributes to antitumor activity in the Hepa1-6 hepatocellular carcinoma model | Landscape of Intercellular Crosstalk in Healthy and NASH Liver Revealed by Single-Cell Secretome Gene Analysis | Intestinal IL-17R Signaling Constrains IL-18-Driven Liver Inflammation by the Regulation of Microbiome-Derived Products | Differentiated agonistic antibody targeting CD137 eradicates large tumors without hepatotoxicity | Osteopontin Expression Identifies a Subset of Recruited Macrophages Distinct from Kupffer Cells in the Fatty Liver
Tissue: Liver

Markers, PMID 30447042 (3):
Cd4, Cd247, Foxp3

Markers, PMID 31398325 (1):
Cd3g

Markers, PMID 31747600 (3):
Cd4 Cd3e Cd8a

Markers, PMID 32161196 (1):
CD8

Markers, PMID 32888418 (7):
- Cd28 (CD28 antigen)
- Cd3d (CD3 antigen, delta polypeptide)
- Cd3e (CD3 antigen, epsilon polypeptide)
- Cd5 (CD5 antigen)
- Nki67
- Pclat
- Stmn1 (stathmin 1)

Markers, PMID 33106666 (16):
Cd3g, Lck, Gzmb, Cd4, Cd3e, Txk, Cxcr6, Klra4, Cd3d, Cd8b1, Thy1, Lat, Ms4a4b, Ncr1, Ccl5, Nkg7
